Organism: Homo sapiens
Source: miEAA, miRPathDB GO Biological process mature

microRNAs (11):
- hsa-miR-214-3p
- hsa-miR-18a-5p
- hsa-miR-22-3p
- hsa-miR-518c-3p
- hsa-miR-301a-5p
- hsa-miR-155-5p
- hsa-miR-152-3p
- hsa-miR-34a-5p
- hsa-miR-146a-5p
- hsa-miR-106b-3p
- hsa-miR-33a-5p

microRNA set: regulation of lymphocyte apoptotic process
